Gene list: DG(18:3(9Z,12Z,15Z)/24:1(15Z)/0:0)
Species: Homo sapiens
Database: Harmonizome dataset HMDB Metabolites of Enzymes
Link: http://www.hmdb.ca/metabolites/HMDB07326
Set type: metabolite
Association: protein-metabolite associations by manual literature curation
Measurement: association by literature curation

Genes (120):
PGS1, TRPC3, SGMS1, PRKD3, PNPLA4, MYO9B, PLPP2, PLCH2, PRKCA, PRKCD, DGKI, PNPLA2, PNLIP, CHN2, PLCB2, UNC13C, MOGAT3, DGKK, PLCZ1, CDIPT, ARHGAP29, CDS1, MOGAT2, CDC42BPG, DGKA,
RASSF1, PLCD3, PRKCH, RASGRP4, PNLIPRP2, AGK, DAGLB, DEF8, PRKCI, PLEKHM1, LIPG, ROCK1, DGAT1, CHPT1, DGKZ, CEL, GAL3ST1, BRAF, PLCD1, KSR1, PLCB1, PLPP1, PDZD8, PRKCB, RAF1,
CDC42BPA, LPL, PLEKHM1P1, ARAF, DGAT2L6, ARHGAP45, TRPC7, LIPE, VAV1, PLCG2, KSR2, RASSF5, PLCB3, ARHGEF2, DGKD, CHN1, PLCG1, LIPC, STAC, RASGRP3, LIPF, DGKE, TNS2, PNPLA3, GMIP,
AWAT2, RACGAP1, VAV3, PITPNM1, STAC2, PLEKHM3, PLCH1, PRKCG, PNLIPRP1, UNC13A, SGMS2, MYO9A, PLCE1, PRKD2, DGKG, PRKCQ, CIT, DGKB, UNC13B, DAGLA, STAC3, AKAP13, PRKCZ, AWAT1, ROCK2,
ARHGEF28, MOGAT1, RASGRP2, PRKD1, SNTG1, RASGRP1, TRPC6, RAPGEF2, PRKCE, PNLIPRP3, VAV2, PLCD4, DGKQ, DGKH, PCYT1A, CDC42BPB, CDS2, DGAT2, PLCB4, PLPP3
